# PRADC1

Organism: Homo sapiens
Source: miEAA, miRTarBase mature

microRNAs (3):
- hsa-miR-192-5p
- hsa-miR-215-5p
- hsa-miR-484
